Organism: Mus musculus
Source: MSigDB 2026.2.Mm, Mammalian Phenotype Ontology

Members (11):
- Arl4d (ADP-ribosylation factor-like 4D)
- Wnt3a (WNT family member 3A)
- Dusp4 (dual specificity phosphatase 4)
- Fgfr1 (fibroblast growth factor receptor 1)
- Kat6a (K(lysine) acetyltransferase 6A)
- Vrtn (vertebrae development associated)
- Chtop (chromatin target of PRMT1)
- Atpaf2 (ATP synthase mitochondrial F1 complex assembly factor 2)
- Mllt3 (myeloid/lymphoid or mixed-lineage leukemia; translocated to, 3)
- Zc3hc1 (zinc finger, C3HC type 1)
- Ppp5c (protein phosphatase 5, catalytic subunit)

Gene set: MP_DECREASED_THORACIC_VERTEBRAE_NUMBER
reduced number of the thirteen bony segments of the spine located anterior to the lumbar vertebrae and posterior to the cervical vertebrae
Exact source: MP:0004648
